protein localization to site of double-strand break
Canis lupus familiaris, Gene Ontology annotations

Any process in which a protein is transported to, or maintained at, a region of a chromosome at which a DNA double-strand break has occurred.

Identifier: GO:1990166
Synonyms: protein localisation to site of double-strand break; protein localization to double-strand break site; protein localization to site of DSB
Parent terms: is a protein localization to chromosome
Aspect: biological process
Evidence codes: IBA biological aspect of ancestor; IEA electronic annotation

Genes annotated directly (3):
- HTATSF1 (HIV-1 Tat specific factor 1): involved in, IBA; IEA
- SLF1 (SMC5-SMC6 complex localization factor 1): involved in, IBA; IEA
- SLF2 (SMC5-SMC6 complex localization factor 2): involved in, IBA; IEA

Genes annotated directly: involved in, IEA (8):
CYREN H2AX MDC1 RAD17 SIRT6 TOPBP1 TP53BP1 XRCC4
